Organism: Danio rerio
Source: Gene Ontology annotations
Aspect: molecular function
Evidence codes: IBA biological aspect of ancestor; IDA direct assay; IEA electronic annotation

Genes annotated directly (4):
- igfbp2a: enables, IDA PMID:10611375; IBA; IEA
- igfbp2b: enables, IDA PMID:19081843; IBA; IEA
- igfbp5b: enables, IBA
- igfbp6b: enables, IBA

GO term: insulin-like growth factor I binding
Binding to insulin-like growth factor I.
Identifier: GO:0031994
Synonyms: IGF-I binding
Parent terms: is a insulin-like growth factor binding
